Compound: Cabozantinib
Species: Homo sapiens
Database: DSigDB
Evidence: approved drug, PubChem bioassay activity

Targets (1):
- YES1 (YES proto-oncogene 1, Src family tyrosine kinase): Potency 1.091 uM
